megakaryocyte development
Sus scrofa, Gene Ontology annotations

The process whose specific outcome is the progression of a megakaryocyte cell over time, from its formation to the mature structure. Megakaryocyte development does not include the steps involved in committing a cell to a megakaryocyte fate. A megakaryocyte is a giant cell 50 to 100 micron in diameter, with a greatly lobulated nucleus, found in the bone marrow.

Identifier: GO:0035855
Synonyms: megakaryocyte cell development
Parent terms: is a myeloid cell development; part of megakaryocyte differentiation
Aspect: biological process
Evidence codes: IBA biological aspect of ancestor; IEA electronic annotation; ISS sequence or structural similarity

Genes annotated directly (3):
- KIT (KIT proto-oncogene, receptor tyrosine kinase): involved in, ISS
- MPIG6B (megakaryocyte and platelet inhibitory receptor G6b): involved in, IBA
- MED1 (mediator complex subunit 1): involved in, ISS; IEA

Genes annotated directly: involved in, IEA (4):
GP1BB PIP4K2A SH2B3 THPO
